Organism: Candida dubliniensis CD36
Source: Gene Ontology annotations
Aspect: cellular component
Evidence codes: IEA electronic annotation

Genes annotated directly (2):
- ARP4 (Arp4p): part of, IEA
- EAF7 (Eaf7p): part of, IEA

GO term: H4/H2A histone acetyltransferase complex
A multisubunit complex that catalyzes the acetylation of histones H4 and H2A.
Identifier: GO:0043189
Synonyms: H4/H2A HAT complex
Parent terms: is a H4 histone acetyltransferase complex
